Organism: Rattus norvegicus
Source: Gene Ontology annotations
Aspect: biological process
Evidence codes: IEA electronic annotation; ISO sequence orthology; ISS sequence or structural similarity

Genes annotated directly (6):
- Myadm (myeloid-associated differentiation marker): involved in, ISO
- Cav3 (caveolin 3): acts upstream of or within, ISO
- Dlg1 (discs large MAGUK scaffold protein 1): acts upstream of or within, ISO
- Npc1 (NPC intracellular cholesterol transporter 1): involved in, IEA; ISO
- Ppt1 (palmitoyl-protein thioesterase 1): involved in, ISO; ISS PMID:8895569
- Pmp22 (peripheral myelin protein 22): acts upstream of or within, ISO

Further genes annotated to more specific terms (22):
Abca7, Anxa2, Cav1, Cav2, Cln3, Col6a1, Colec12, Dock2, Emp2, Fa2h, Flot1, Ilk, Iqgap1, Lat, Lrch4, Mir138-1, Mir138-2, Naxe, Pacsin2, Ptprc, Rftn1, S100a10

GO term: membrane raft organization
A process that is carried out at the cellular level which results in the assembly, arrangement of constituent parts, or disassembly of membrane rafts, small (10-200 nm), heterogeneous, highly dynamic, sterol- and sphingolipid-enriched membrane domains that compartmentalize cellular processes.
Identifier: GO:0031579
Synonyms: lipid raft organization; membrane raft organisation
Parent terms: is a membrane organization
Child terms with annotated genes: membrane raft assembly (15); membrane raft distribution (4); plasma membrane raft organization (15)
